Phosphodiesterase 4 (PDE4)
Therapeutic Target Database, successful target

Synonyms: PDE-4
Class: Phosphoric diester hydrolase
Function: Hydrolyzes the second messenger cAMP, which is a key regulator of many important physiological processes||Hydrolyzes the second messenger cAMP, which is a key regulator of many important physiological processes. May be involved in mediating central nervous system effects of therapeutic agents ranging from antidepressants to antiasthmatic and anti-inflammatory agents

Drugs by highest clinical status
Approved: crisaborole (modulator); Roflumilast (modulator); Ibudilast; Oxtriphylline (modulator); Apremilast (inhibitor)
Phase 3: Arofylline (inhibitor); ARQ-151
Phase 2: IC-485 (inhibitor); ONO-6126 (inhibitor); E6005 (inhibitor); LEO-32731 (inhibitor); ASP9831; PF-07038124; ARQ-154; SUN13834 (inhibitor)
Phase 1: TAK-648
Discontinued in Phase 3: Cilomilast (inhibitor)
Discontinued in Phase 2: GW842470X (inhibitor)
Terminated: Ro 20-1724 (inhibitor)
Investigative: S-(-)-enantiomer of 3-(3-hydroxyphenyl)-N-n-propylpiperidine (3-PPP) (inhibitor); Iso-caffeine (inhibitor); SDZ-PDI-747 (modulator); CT-5357 (modulator); (R)-Rolipram (inhibitor); (S)-Rolipram (inhibitor)
